# Regulation Of Cholesterol Biosynthesis By SREBP (SREBF) R-HSA-1655829

Organism: Homo sapiens
Source: Enrichr library Reactome 2022
Set type: genes taking part in a curated pathway
Resource: https://reactome.org/download-data

Genes (55):
CREBBP CARM1 LIN9 PMVK SC5D FASN SEC24D SREBF1 ACACB INSIG2 KPNB1 SEC23A NFYB TBL1X CHD9 FDFT1 MVK FDPS IDI1 MVD PKMYT1 ACACA MBTPS1 CYP51A1 SQLE
NFYC SCAP RXRA SMARCD3 NFYA SAR1B SEC24B GPAM DAND5 TBL1XR1 INSIG1 LMBR1 SCD NCOA2 MBTPS2 RAN DHCR7 HELZ2 SEC24C SREBF2 ELOVL6 NCOA1 SEC24A NCOA6 PPARA
HMGCS1 GGPS1 HMGCR TM7SF2 MBD4
